Organism: Mus musculus
Source: Alliance of Genome Resources disease annotations
Evidence codes: IEA electronic annotation

Associated genes (1):
- Pros1 (protein S (alpha)): implicated via orthology, IEA based on PROS1 (Hsa)

Disease: autosomal recessive thrombophilia due to protein S deficiency
A protein S deficiency characterized by thrombosis and secondary hemorrhage usually beginning in early infancy that has material basis in homozygous or compound heterozygous mutation in the PROS1 gene on chromosome 3q11.1.
Identifier: DOID:0111905
Synonyms: autosomal recessive thrombophilia due to congenital protein S deficiency; Hereditary Thrombophilia, due to Protein S Deficiency, Autosomal Recessive; severe hereditary thrombophilia due to congenital protein S deficiency; THPH6
Parent terms: is a autosomal recessive disease; is a protein S deficiency
